ZNF334 (zinc finger protein 334)
Homo sapiens, ChEA3 tissue library, urinary

Content: genes co-expressed with the factor in samples of this tissue

Co-expressed genes (300):
ZNF663P, ZNF84, ZNF135, DNMT3A, TIA1, PCMTD2, NREP, ZNF840P, MBTD1, ROBO2, ZNF558, KMT5B, TTC17, ZNF248, RFX3, GOLGA8A, MYEF2, HYDIN2, ZNF300, ZNF354C, WDR19, CASD1, EPM2AIP1, TCF12, GOLGA8B,
ARGLU1, TENM4, TP53BP1, TNKS, ZNF627, NEO1, FRAS1, WT1, ZMAT1, CHD6, PCM1, DACH1, TRIB2, PPP1R9A, SMAD4, ZNF33A, GPC3, ZDHHC17, ZNF532, SLC35E2B, HEPH, ZNF10, ZNF704, TSC1, ZNF423,
INPP5F, PLAG1, KAT6B, IL17RD, KLHL14, ZNF418, ZBED5, ZNF559, FAM117B, PCDH18, ARMCX2, ZMYM2, YTHDC1, RBM6, N4BP2, ZC3H11A, MAGEL2, FREM1, POLI, ZNF827, DACH2, CEP57, DPP10, TTC14, MEIS1,
PEG3, SPIN1, NSD3, DCAF5, CEP95, SALL1, POGZ, UNC5D, NCAM1, SCUBE3, ZNF134, HP1BP3, RSRP1, C1QTNF3, CACHD1, GABBR1, PNMA3, NOL4L, SRSF6, PTPRG, HYDIN, HIF3A, PIP4K2B, GPR173, TRIM44,
AHSA2P, REST, ZIK1, COL9A1, ABI2, ZNF542P, RNF144A, ZNF730, ZNF266, UNC5C, PNISR, GPX7, LUC7L, MEST, WDR48, ZNF671, ZKSCAN1, ST6GAL2, GDF11, SF3B1, LRP6, RBM39, ZFP28, FGFR2, MLH3,
ETV1, CLIP3, HOXB3, DPP6, ATXN7L3B, ZNF43, ADAMTS16, TCF21, HMCN1, ZNF618, CDH11, CECR2, PDS5B, RCBTB2, PCDH17, ZNF776, ZNF454, SULT1E1, FNBP4, GOLGA6L9, MAGI2, NAALAD2, BPTF, NPIPA1, SYT1,
ZNF160, WSB1, IP6K2, SETBP1, ALDH1A2, ZNF253, ADNP, SESN3, RIMBP2, ERBB4, RBM5, EML4, ZNF594, TRIM45, DPY19L3, PAN3, TDRP, AUTS2, ZNF300P1, RCOR3, ZMYM3, ZNF251, ZNF682, ZNF606, COL21A1,
RBPJ, RP11-366M4.14, OPCML, DGKK, BTNL2, RSF1, ITM2C, TTC28, ZNF439, NYNRIN, BCL9, ZBTB10, PHF14, CTTNBP2, NOVA1, PRDM11, ADD3, DOK6, CHRNA7, SENP7, GPBP1, ANGPT1, FLRT2, DENND5B, PAN2,
UTP14C, ANKRD10, NHS, COL26A1, TUT4, ATP8A2, SLC25A36, SETDB1, ZNF83, TRIL, TTLL3, NHLRC3, TSPOAP1, CSRNP3, DMTF1, SMAD9, CEP162, MYH10, ATF7IP, PTPRD, CADM1, ZNF181, PTPRO, ITGA8, MEX3A,
CLK1, PCDHB15, DTX3, CRMP1, TSPYL4, LAMA1, PYGO1, CCDC14, THSD7A, ZNF292, SMARCE1, NR2F2, TFDP2, GLG1, ZSCAN26, SYNGAP1, NDN, RP5-981L23.2, AGTR2, SMARCA1, ZNF610, EXTL2, GOLGA8N, ZFP62, PELI2,
TMEM100, KIF26B, CCDC191, PARP6, ITGA9, TBCK, ADAMTS15, RTL5, CCNT2, ATRX, DNAAF9, INTS3, ZNF577, WDR86, MSL1, LRRIQ1, OGA, GRIK5, ZNF93, FAN1, NPAS3, ZNF518B, TEX26, ZC3H13, KIDINS220,
LRRC4C, ZNF12, NOX3, CCNL2, ARB2A, HNRNPDL, ARMCX4, ZFP3, SCAF11, DOC2B, SENP6, RIC8B, TGIF2, BMP7, BCL7A, KIAA0753, PTPN13, MARCHF6, SECISBP2L, VEZF1, GPC6, ZNF260, RBFOX2, CNTN5, PLEKHG4B
